# guanosine nucleotides degradation

Organism: Homo sapiens
Source: Biocyc, Enrichment Map gene sets

Genes (4):
NT5C2, GDA, PNP, XDH

Identifier: PWY-6608
